Organism: Caenorhabditis elegans
Source: WormEnrichr library GO Molecular Function AutoRIF Predicted zscore
Set type: genes predicted for the term from their co-expression with genes already linked to it

Genes (200):
asd-1, C50F2.2, B0205.1, mre-11, ubr-5, K09E3.7, ama-1, smc-4, mtm-3, T20F5.6, rga-3, npp-21, pole-1, athp-1, dcr-1, csb-1, rrf-3, hsr-9, ints-7, bltp-2, ztf-20, gon-14, R11D1.1, vab-1, polq-1,
zyg-9, ergo-1, lin-65, npp-8, spt-5, Y48G1C.8, npp-7, isw-1, apr-1, gld-3, snpc-4, mcm-7, sas-1, mask-1, ccep-97, smc-6, ccr-4, ulp-2, nfi-1, him-17, gsox-1, mes-4, mes-1, brf-1, nefr-1,
citk-2, wee-1.3, F33E11.3, rig-4, R119.1, pqe-1, mcd-1, rha-1, capg-1, sin-3, ing-3, lat-1, csk-1, mel-28, hmp-2, tlk-1, tres-1, F46B6.5, clk-2, taf-2, npp-10, nrd-1, lag-1, F12F6.1, D1044.6,
unc-71, lin-54, rmh-1, F26F2.7, smc-5, dcap-2, hrpf-2, xpo-1, C49F5.6, pold-1, lin-49, sinh-1, mip-2, plk-1, kin-4, rcor-1, hira-1, npp-3, snrp-200, met-2, set-14, cdc-5L, gex-3, par-3, orc-1,
athp-2, mut-7, mes-3, duo-3, sup-17, tbck-1, dog-1, mex-5, mcm-10, tam-1, C32D5.10, him-1, dscc-1, ced-4, rict-1, dsh-2, emb-5, orc-4, maco-1, tim-1, H04D03.2, sftb-1, mcm-2, apc-17, daf-18,
cku-70, nmy-2, teg-4, lin-13, ppm-1.D, aap-1, pqn-59, gon-4, picc-1, cfp-1, srgp-1, drsh-1, attf-3, nyn-2, gei-6, apc-1, rif-1.1, npp-14, gldr-2, ztf-8, rgr-1, B0511.12, C50B6.3, meg-2, lex-1,
hcp-1, smc-3, klp-19, ints-2, crml-1, top-2, icp-1, glp-1, drp-1, hcp-6, atm-1, wnk-1, C41D11.3, unc-40, spr-5, zen-4, supr-1, tag-266, dpy-28, let-711, ddx-17, swsn-7, prp-8, Y77E11A.7, dgk-4,
fcd-2, ani-1, pbrm-1, cyk-4, chin-1, smgl-2, npp-6, rpb-2, Y119C1A.1, smk-1, lem-4, pola-1, F26G1.1, jmjd-2, eri-1, scc-3, pig-1, ced-9, scc-1, let-765, trr-1, sumv-1, trcs-2, sur-2, phf-10

Gene list: proteasome binding (GO:0070628)
